interleukin-1, type I receptor binding
Canis lupus familiaris, Gene Ontology annotations

Binding to a Type I interleukin-1 receptor.

Identifier: GO:0005150
Parent terms: is a interleukin-1 receptor binding
Aspect: molecular function
Evidence codes: IEA electronic annotation

Genes annotated directly (1):
- IL1RN (interleukin 1 receptor antagonist): enables, IEA
